# Emc3

Organism: Mus musculus
Source: miEAA, miRTarBase mature

microRNAs (3):
- mmu-miR-186-5p
- mmu-miR-466f
- mmu-miR-466f-5p
